arthropathy
Danio rerio, Alliance of Genome Resources disease annotations

A bone disease that is located in the joint.

Identifier: DOID:381
Synonyms: arthropathies; arthroses; Arthrosis; Infectious arthropathy; Joint Disease; joint diseases
Parent terms: is a bone disease; is a bone inflammation disease
Child terms with annotated genes: proximal symphalangism (3); Weill-Marchesani syndrome 2 (1); arthrogryposis multiplex congenita (80); progressive pseudorheumatoid arthropathy of childhood (1); hereditary arterial and articular multiple calcification syndrome (10); Frank-Ter Haar syndrome (1); spondyloarthropathy (77); primary hypertrophic osteoarthropathy (3); neurogenic arthropathy (2); ankylosis (63); synovitis (11); hemarthrosis (1); arthritis (557); Joint Instability (18); Crystal Arthropathies (18); Contracture (38); nail-patella syndrome (4)
Further genes annotated only to more specific terms: 677
Evidence codes: IEA electronic annotation

Associated genes (16):
- bdnf (brain derived neurotrophic factor): implicated via orthology, IEA based on Bdnf (Rno)
- becn1 (beclin 1, autophagy related): marker via orthology, IEA based on Becn1 (Rno)
- ccn6 (cellular communication network factor 6): implicated via orthology, IEA based on CCN6 (Hsa)
- grk5l (G protein-coupled receptor kinase 5 like): implicated via orthology, IEA based on GRK5 (Hsa)
- gstm.1 (glutathione S-transferase mu, tandem duplicate 1): implicated via orthology, IEA based on GSTM1 (Hsa)
- gstm.2 (glutathione S-transferase mu tandem duplicate 2): implicated via orthology, IEA based on GSTM1 (Hsa)
- hif1aa (hypoxia inducible factor 1 subunit alpha a): marker via orthology, IEA based on Hif1a (Rno)
- hif1ab (hypoxia inducible factor 1 subunit alpha b): marker via orthology, IEA based on Hif1a (Rno)
- map1lc3a (microtubule-associated protein 1 light chain 3 alpha): marker via orthology, IEA based on Map1lc3a (Rno)
- map4k3a (mitogen-activated protein kinase kinase kinase kinase 3a): marker via orthology, IEA based on Map4k3 (Rno)
- map4k3b (mitogen-activated protein kinase kinase kinase kinase 3b): marker via orthology, IEA based on Map4k3 (Rno)
- mtor (mechanistic target of rapamycin kinase): implicated via orthology, IEA based on Mtor (Rno)
- mtrr (5-methyltetrahydrofolate-homocysteine methyltransferase reductase): implicated via orthology, IEA based on MTRR (Hsa)
- tbx4 (T-box transcription factor 4): implicated via orthology, IEA based on TBX4 (Hsa)
- tnfa (tumor necrosis factor a (TNF superfamily, member 2)): marker via orthology, IEA based on TNF (Hsa)
- tnfb (tumor necrosis factor b (TNF superfamily, member 2)): marker via orthology, IEA based on TNF (Hsa)
